Organism: Homo sapiens
Source: Human Phenotype Ontology gene annotations

Genes with this phenotype in their diseases (4):
- BTD (biotinidase): biotinidase deficiency (OMIM:253260, 25/31); Biotinidase deficiency (ORPHA:79241, very frequent)
- CYC1 (cytochrome c1): mitochondrial complex III deficiency nuclear type 6 (OMIM:615453, 1/2)
- HNF4A (hepatocyte nuclear factor 4 alpha): Congenital hyperinsulinism due to HNF4A deficiency (ORPHA:263455, frequent)
- MMUT (methylmalonyl-CoA mutase): methylmalonic aciduria due to methylmalonyl-CoA mutase deficiency (OMIM:251000, 8/10)

Phenotype: Metabolic ketoacidosis
A metabolic acidosis due to accumulation of ketone bodies generally observed in the setting of poor nutritional intake.
Identifier: HP:0005979
Synonyms: Starvation ketoacidosis
Parent terms: is a Metabolic acidosis; is a Ketoacidosis
